Organism: Mus musculus
Source: Alliance of Genome Resources curated wild-type expression (part 2 of 2)
Aspect: anatomical structure
Further genes annotated only to more specific terms: 1288

Genes expressed here, continued:
- Klc1: (TS23, RNA in situ) PMID:21267068
- Klf5: (TS18, RNA in situ) PMID:17576135; (TS23, RNA in situ) PMID:21267068
- Kpna1: (TS23, RNA in situ) PMID:21267068
- Krt13: (TS23, RNA in situ) PMID:21267068
- Krt15: (TS23, RNA in situ) PMID:21267068
- Krt16: (TS23, RNA in situ) PMID:21267068
- Krt18: (TS23, RNA in situ) PMID:21267068
- Krt19: (TS23, RNA in situ) PMID:21267068
- Krt2: (TS23, RNA in situ) PMID:21267068
- Krt7: (TS23, RNA in situ) PMID:21267068
- Krt8: (TS23, RNA in situ) PMID:21267068
- Kyat1: (TS23, RNA in situ) PMID:21267068
- L1cam: (TS23, RNA in situ) PMID:21267068
- Lama5: (TS23, RNA in situ) PMID:21267068
- Lamb1: (TS23, RNA in situ) PMID:21267068
- Lamp5: (TS23, RNA in situ) PMID:21267068
- Large2: (TS23, RNA in situ) PMID:21267068
- Ldlr: (TS23, RNA in situ) PMID:21267068
- Lef1: (TS19, RT-PCR) PMID:19100728
- Lgals3bp: (TS23, RNA in situ) PMID:21267068
- Lgals4: (TS23, RNA in situ) PMID:21267068
- Lingo1: (TS15, RNA in situ) PMID:18297755
- Lipg: (TS23, RNA in situ) PMID:21267068
- Liph: (TS23, RNA in situ) PMID:21267068
- Llgl2: (TS23, RNA in situ) PMID:21267068
- Lmod1 (leiomodin 1 (smooth muscle)): (TS23, RNA in situ) PMID:21267068
- Lonp1: (TS23, RNA in situ) PMID:21267068
- Lpar2 (lysophosphatidic acid receptor 2): (TS20, RNA in situ) PMID:18924241
- Lpar4: (TS23, RNA in situ) PMID:21267068
- Lpcat3 (lysophosphatidylcholine acyltransferase 3): (TS23, RNA in situ) PMID:21267068
- Lrp11: (TS23, RNA in situ) PMID:21267068
- Lrrn2: (TS23, RNA in situ) PMID:21267068
- Lrrn4: (TS23, RNA in situ) PMID:21267068
- Lrrtm3 (leucine rich repeat transmembrane neuronal 3): (TS23, RNA in situ) PMID:21267068
- Lsp1: (TS23, RNA in situ) PMID:21267068
- Lsr: (TS23, RNA in situ) PMID:21267068
- Lum: (TS23, RNA in situ) PMID:21267068
- Ly6c1: (TS23, RNA in situ) PMID:21267068
- Ly6g2: (TS23, RNA in situ) PMID:21267068
- Lypd8: (TS23, RNA in situ) PMID:21267068
- Mab21l2: (TS19, RNA in situ) PMID:19482073
- Mafg: (TS23, RNA in situ) PMID:21267068
- Map4k4: (TS23, RNA in situ) PMID:21267068
- Mapk10: (TS23, RNA in situ) PMID:21267068
- Mapk13: (TS23, RNA in situ) PMID:21267068
- Mapkapk3: (TS23, RNA in situ) PMID:21267068
- Mapt: (TS23, RNA in situ) PMID:21267068
- Marveld2: (TS23, RNA in situ) PMID:21267068
- Mboat1: (TS23, RNA in situ) PMID:21267068
- Mcc: (TS20, knock-in reporter) PMID:22016184; (TS19, knock-in reporter) PMID:22016184; 2 more
- Mcu: (TS23, RNA in situ) PMID:21267068
- Mdk: (TS24, immunohistochemistry) PMID:7867507
- Meis1: (TS23, RNA in situ) PMID:21267068
- Melk: (TS23, RNA in situ) PMID:21267068
- Mep1a: (TS23, RNA in situ) PMID:21267068
- Met: (TS21, RNA in situ) PMID:8631159
- Metrn: (TS23, RNA in situ) PMID:21267068
- Mfng: (TS23, RNA in situ) PMID:21267068
- Mgam: (TS23, RNA in situ) PMID:21267068
- Mgll: (TS23, RNA in situ) PMID:21267068
- Mgst1: (TS23, RNA in situ) PMID:21267068
- Mgst3: (TS23, RNA in situ) PMID:21267068
- Micall1: (TS23, RNA in situ) PMID:21267068
- Mir143: (TS23, RNA in situ) PMID:21267068
- Mir145a: (TS23, RNA in situ) PMID:21267068
- Mir200b: (TS23, RNA in situ) PMID:21267068
- Mir205hg: (TS19, RNA in situ) PMID:30982661
- Mir291a: (TS23, RNA in situ) PMID:21267068
- Mir291b: (TS23, RNA in situ) PMID:21267068
- Misp: (TS23, RNA in situ) PMID:21267068
- Mki67: (TS22, immunohistochemistry) PMID:32994164
- Mkrn3 (makorin, ring finger protein, 3): (TS23, RNA in situ) PMID:21267068
- Mllt11: (TS23, RNA in situ) PMID:21267068
- Mlxipl: (TS22, RNA in situ) PMID:11230181; (TS23, RNA in situ) PMID:21267068
- Mmaa: (TS20, RNA in situ) PMID:23022071
- Mmab: (TS20, RNA in situ) PMID:23022071
- Mmachc: (TS19, RNA in situ) PMID:21536470
- Mmadhc: (TS19, RNA in situ) PMID:21536470
- Mmd: (TS23, RNA in situ) PMID:21267068
- Mmrn2: (TS23, RNA in situ) PMID:21267068
- Mmut (methylmalonyl-Coenzyme A mutase): (TS20, RNA in situ) PMID:23022071
- Morn4: (TS23, RNA in situ) PMID:21267068
- Mov10: (TS23, RNA in situ) PMID:21267068
- Mpp3: (TS23, RNA in situ) PMID:21267068
- Mrps27: (TS23, RNA in situ) PMID:21267068
- Mrps31: (TS23, RNA in situ) PMID:21267068
- Msln: (TS23, RNA in situ) PMID:21267068
- Msmo1: (TS23, RNA in situ) PMID:21267068
- Mtcl1: (TS23, RNA in situ) PMID:21267068
- Mthfd1l (methylenetetrahydrofolate dehydrogenase (NADP+ dependent) 1-like): (TS23, RNA in situ) PMID:21267068
- Mtmr7: (TS23, RNA in situ) PMID:21267068
- Mtss2: (TS23, RNA in situ) PMID:21267068
- Muc13: (TS23, RNA in situ) PMID:21267068
- Mvp: (TS23, RNA in situ) PMID:21267068
- Myb: (TS23, RNA in situ) PMID:21267068
- Mybbp1a: (TS23, RNA in situ) PMID:21267068
- Myc: (TS23, RNA in situ) PMID:21267068
- Mycn: (TS23, RNA in situ) PMID:21267068
- Myh14: (TS23, RNA in situ) PMID:21267068
- Myh9: (TS23, RNA in situ) PMID:21267068
- Myl9: (TS23, RNA in situ) PMID:21267068
- Myo19 (myosin XIX): (TS23, RNA in situ) PMID:21267068
- Myo1d: (TS23, RNA in situ) PMID:21267068
- Myo5b: (TS23, RNA in situ) PMID:21267068
- Myo7b: (TS23, RNA in situ) PMID:21267068
- Nacad: (TS23, RNA in situ) PMID:21267068
- Nbl1: (TS23, RNA in situ) PMID:21267068
- Ncam1: (TS23, RNA in situ) PMID:21267068
- Ncmap: (TS23, RNA in situ) PMID:21267068
- Ndfip1: (TS23, RNA in situ) PMID:21267068
- Ndfip2: (TS23, RNA in situ) PMID:21267068
- Ndrg1: (TS23, RNA in situ) PMID:21267068
- Ndufa9: (TS23, RNA in situ) PMID:21267068
- Ndufaf4: (TS23, RNA in situ) PMID:21267068
- Ndufs1: (TS23, RNA in situ) PMID:21267068
- Ndufs3: (TS23, RNA in situ) PMID:21267068
- Nectin4: (TS23, RNA in situ) PMID:21267068
- Nedd4l: (TS23, RNA in situ) PMID:21267068
- Nedd9: (TS23, RNA in situ) PMID:21267068
- Nefl: (TS23, RNA in situ) PMID:21267068
- Nefm: (TS25, RNA in situ) PMID:12417529; (TS23, RNA in situ) PMID:21267068
- Neo1: (TS22, immunohistochemistry) PMID:16552762
- Nepn (nephrocan): (TS13, RNA in situ) PMID:23824574; (TS13, RNA in situ) PMID:24449834; 2 more
- Neu1: (TS23, RNA in situ) PMID:21267068
- Nfe2l2: (TS23, RNA in situ) PMID:21267068
- Nherf1: (TS23, RNA in situ) PMID:21267068
- Nip7: (TS23, RNA in situ) PMID:21267068
- Nipal3: (TS23, RNA in situ) PMID:21267068
- Nipsnap1: (TS23, RNA in situ) PMID:21267068
- Nkx2-3: (TS23, RNA in situ) PMID:21267068
- Nnat: (TS23, RNA in situ) PMID:21267068
- Nop14: (TS23, RNA in situ) PMID:21267068
- Nos1: (TS24, immunohistochemistry) PMID:10090150; (TS23, RNA in situ) PMID:21267068
- Npepps: (TS23, RNA in situ) PMID:21267068
- Npnt: (TS23, RNA in situ) PMID:21267068
- Nr2f1: (TS20, RNA in situ) PMID:7708064
- Nr2f2: (TS20, RNA in situ) PMID:7708064
- Nr5a2 (nuclear receptor subfamily 5, group A, member 2): (TS23, RNA in situ) PMID:21267068
- Nrip1: (TS23, RNA in situ) PMID:21267068
- Nrn1: (TS23, RNA in situ) PMID:21267068
- Ntn1: (TS23, RNA in situ) PMID:21267068
- Ntrk3: (TS19, RNA in situ) PMID:8223273
- Nudt19: (TS23, RNA in situ) PMID:21267068
- Nup43: (TS23, RNA in situ) PMID:21267068
- Ogn: (TS23, RNA in situ) PMID:21267068
- Olfml3: (TS23, RNA in situ) PMID:21267068
- Onecut2 (one cut domain, family member 2): (TS14, RNA in situ) PMID:12971999; (TS23, RNA in situ) PMID:21267068; 2 more
- Or2y7: (TS23, RNA in situ) PMID:21267068
- Orc5: (TS23, RNA in situ) PMID:21267068
- Ovol1: (TS23, RNA in situ) PMID:21267068
- P2rx1 (purinergic receptor P2X, ligand-gated ion channel, 1): (TS23, RNA in situ) PMID:21267068
- Pabpc6: (TS23, RNA in situ) PMID:21267068
- Pakap: (TS23, RNA in situ) PMID:21267068
- Palm3: (TS23, RNA in situ) PMID:21267068
- Pam: (TS23, RNA in situ) PMID:21267068
- Pamr1 (peptidase domain containing associated with muscle regeneration 1): (TS23, RNA in situ) PMID:21267068
- Pank1: (TS23, RNA in situ) PMID:21267068
- Parm1: (TS23, RNA in situ) PMID:21267068
- Parp8: (TS23, RNA in situ) PMID:21267068
- Patz1: (TS23, RNA in situ) PMID:21267068
- Pbxip1: (TS23, RNA in situ) PMID:21267068
- Pcbd1: (TS23, RNA in situ) PMID:21267068
- Pcbp3: (TS23, RNA in situ) PMID:21267068
- Pcdh1: (TS23, RNA in situ) PMID:18729229; (TS21, RNA in situ) PMID:18729229
- Pcdha7: (TS23, RNA in situ) PMID:21267068
- Pcp4: (TS23, RNA in situ) PMID:21267068
- Pcsk9: (TS23, RNA in situ) PMID:21267068
- Pdcd6ip: (TS23, RNA in situ) PMID:21267068
- Pde3a: (TS23, RNA in situ) PMID:21267068
- Pde9a: (TS23, RNA in situ) PMID:21267068
- Pdgfa: (TS23, RNA in situ) PMID:21267068
- Pdgfc: (TS23, RNA in situ) PMID:21267068
- Pdk1: (TS23, RNA in situ) PMID:21267068
- Pdlim4 (PDZ and LIM domain 4): (TS23, RNA in situ) PMID:21267068
- Pdlim5: (TS23, RNA in situ) PMID:21267068
- Pdx1: (TS15, immunohistochemistry) PMID:16386727
- Pdxk: (TS23, RNA in situ) PMID:21267068
- Pecam1: (TS23, immunohistochemistry) PMID:38581949; (TS20, immunohistochemistry) PMID:38581949; 1 more
- Pfkl: (TS23, RNA in situ) PMID:21267068
- Pfkp: (TS23, RNA in situ) PMID:21267068
- Pgap6 (post-glycosylphosphatidylinositol attachment to proteins 6): (TS23, RNA in situ) PMID:21267068
- Pgcka1: (TS23, RNA in situ) PMID:21267068
- Pgd: (TS23, RNA in situ) PMID:21267068
- Pgm1: (TS15, RNA in situ)
- Phlda1: (TS23, RNA in situ) PMID:21267068
- Pip4k2a: (TS23, RNA in situ) PMID:21267068
- Pirt: (TS23, RNA in situ) PMID:21267068
- Pitx1: (TS23, RNA in situ) PMID:21267068
- Pitx2 (paired-like homeodomain transcription factor 2): (TS18, RNA in situ) PMID:10021341; (TS17, RNA in situ) PMID:11493526; 3 more
- Pkd1: (TS20, RNA in situ) PMID:10781953
- Pkd2: (TS20, RNA in situ) PMID:10781953
- Pknox1: (TS17, immunohistochemistry) PMID:10381567
- Pla2g4a (phospholipase A2, group IVA (cytosolic, calcium-dependent)): (TS23, RNA in situ) PMID:21267068
- Pla2g7: (TS23, RNA in situ) PMID:21267068
- Plac8: (TS23, RNA in situ) PMID:21267068
- Plekhg3: (TS23, RNA in situ) PMID:21267068
- Plin3: (TS23, RNA in situ) PMID:21267068
- Pllp: (TS23, RNA in situ) PMID:21267068
- Plpp2: (TS23, RNA in situ) PMID:21267068
- Plscr1: (TS23, RNA in situ) PMID:21267068
- Pno1: (TS23, RNA in situ) PMID:21267068
- Pola2: (TS23, RNA in situ) PMID:21267068
- Polr2b: (TS23, RNA in situ) PMID:21267068
- Polr2l: (TS23, RNA in situ) PMID:21267068
- Polr3e: (TS23, RNA in situ) PMID:21267068
- Popdc2: (TS23, RNA in situ) PMID:21267068; (TS21, knock-in reporter) PMID:18189275
- Pou3f3: (TS23, RNA in situ) PMID:21267068
- Ppa1: (TS23, RNA in situ) PMID:21267068
- Ppat: (TS23, RNA in situ) PMID:21267068
- Ppil1: (TS23, RNA in situ) PMID:21267068
- Ppip5k2: (TS23, RNA in situ) PMID:21267068
- Ppm1l: (TS23, RNA in situ) PMID:21267068
- Ppp1r14a: (TS23, RNA in situ) PMID:21267068; (TS13, RNA in situ) PMID:18973680
- Ppp1r16b: (TS23, RNA in situ) PMID:21267068
- Ppp2r5b: (TS23, RNA in situ) PMID:21267068
- Prdm1: (TS23, RNA in situ) PMID:21267068
- Prdx6: (TS23, RNA in situ) PMID:21267068
- Prex2: (TS23, RNA in situ) PMID:21267068
- Prkar1b: (TS23, RNA in situ) PMID:21267068
- Prkci: (TS17, immunohistochemistry) PMID:19100728; (TS23, RNA in situ) PMID:21267068
- Prkcz: (TS17, immunohistochemistry) PMID:19100728
- Prkg1: (TS23, RNA in situ) PMID:21267068
- Prlr: (TS23, RNA in situ) PMID:21267068
- Prnd: (TS23, RNA in situ) PMID:21267068
- Procr: (TS17, knock-in reporter) PMID:33406262; (TS15, knock-in reporter) PMID:33406262
- Proser2: (TS23, RNA in situ) PMID:21267068
- Prpf18: (TS23, RNA in situ) PMID:21267068
- Prr15: (TS23, RNA in situ) PMID:21267068
- Prr15l: (TS23, RNA in situ) PMID:21267068
- Prss8: (TS23, RNA in situ) PMID:21267068
- Prune2 (prune homolog 2): (TS23, RNA in situ) PMID:21267068
- Prxl2a: (TS23, RNA in situ) PMID:21267068
- Psd: (TS23, RNA in situ) PMID:21267068
- Psen1: (TS23, RNA in situ) PMID:21267068
- Psma1: (TS23, RNA in situ) PMID:21267068
- Psmd12: (TS23, RNA in situ) PMID:21267068
- Ptch1: (TS23, RNA in situ) PMID:21267068
- Pth1r (parathyroid hormone 1 receptor): (TS17, RNA in situ) PMID:7524627
- Ptp4a1: (TS22, RNA in situ) PMID:10194868; (TS26, RNA in situ) PMID:10194868; 1 more
- Ptpn3: (TS23, RNA in situ) PMID:21267068
- Ptprk: (TS23, RNA in situ) PMID:21267068
- Pycard: (TS23, RNA in situ) PMID:21267068
- Qki: (TS23, RNA in situ) PMID:21267068
- Rab20: (TS22, immunohistochemistry) PMID:8583936
- Rab25 (RAB25, member RAS oncogene family): (TS23, RNA in situ) PMID:21267068
- Rab27b: (TS23, RNA in situ) PMID:21267068
- Raet1e: (TS13, RNA in situ) PMID:18973680
- Rap1gap: (TS23, RNA in situ) PMID:21267068
- Rarb (retinoic acid receptor, beta): (TS23, RNA in situ) PMID:21267068
- Rassf6: (TS23, RNA in situ) PMID:21267068
- Rassf7: (TS23, RNA in situ) PMID:21267068
- Rbbp7: (TS23, RNA in situ) PMID:21267068
- Rbm19: (TS22, RNA in situ) PMID:16027046
- Rbm47: (TS23, RNA in situ) PMID:21267068
- Rbm48 (RNA binding motif protein 48): (TS23, RNA in situ) PMID:21267068
- Rbp1: (TS23, RNA in situ) PMID:21267068
- Rbp4: (TS23, RNA in situ) PMID:21267068
- Rbpms: (TS23, RNA in situ) PMID:21267068
- Rcc2: (TS23, RNA in situ) PMID:21267068
- Rcl1: (TS23, RNA in situ) PMID:21267068
- Rcsd1: (TS23, RNA in situ) PMID:21267068
- Rdh10: (TS23, RNA in situ) PMID:21267068
- Reep6: (TS15, RNA in situ) PMID:17576135; (TS23, RNA in situ) PMID:21267068
- Rela: (TS23, RNA in situ) PMID:21267068
- Rem1: (TS23, RNA in situ) PMID:21267068
- Rere (arginine glutamic acid dipeptide (RE) repeats): (TS23, RNA in situ) PMID:21267068
- Ret: (TS22, immunohistochemistry) PMID:16952347; (TS16, RNA in situ) PMID:8306871; 1 more
- Rgmb: (TS23, RNA in situ) PMID:21267068
- Rgs5: (TS23, RNA in situ) PMID:21267068
- Rida (reactive intermediate imine deaminase A homolog): (TS23, RNA in situ) PMID:21267068
- Ripk4: (TS23, RNA in situ) PMID:21267068
- Rnase4: (TS23, RNA in situ) PMID:21267068
- Rnf186: (TS23, RNA in situ) PMID:21267068
- Rnf32: (TS23, RNA in situ) PMID:21267068
- Robo1: (TS23, RNA in situ) PMID:21267068
- Ror2: (TS26, RNA in situ) PMID:32994164; (TS23, RNA in situ) PMID:32994164; 1 more
- Rps6kl1: (TS23, RNA in situ) PMID:21267068
- Rundc3a: (TS23, RNA in situ) PMID:21267068
- Rusc1: (TS23, RNA in situ) PMID:21267068
- Ryk (receptor-like tyrosine kinase): (TS23, RNA in situ) PMID:32994164; (TS26, RNA in situ) PMID:32994164; 1 more
- S100a10: (TS23, RNA in situ) PMID:21267068
- S100a16: (TS23, RNA in situ) PMID:21267068
- S100g: (TS23, RNA in situ) PMID:21267068
- Sack1b: (TS23, RNA in situ) PMID:21267068
- Sack1f: (TS23, RNA in situ) PMID:21267068
- Scd3: (TS23, RNA in situ) PMID:21267068
- Scg5: (TS23, RNA in situ) PMID:21267068
- Scgb2b26: (TS23, RNA in situ) PMID:21267068
- Schip1: (TS23, RNA in situ) PMID:21267068
- Scmh1: (TS22, RNA in situ) PMID:10653359
- Scn3b: (TS23, RNA in situ) PMID:21267068
- Scpep1: (TS15, immunohistochemistry) PMID:16461364
- Sdc4: (TS23, RNA in situ) PMID:21267068
- Sel1l3: (TS23, RNA in situ) PMID:21267068
- Sephs2: (TS23, RNA in situ) PMID:21267068
- Serpina1a: (TS23, RNA in situ) PMID:21267068
- Serpina1c: (TS23, RNA in situ) PMID:21267068
- Serpina1d: (TS23, RNA in situ) PMID:21267068
- Serpina1e: (TS23, RNA in situ) PMID:21267068
- Serpinb1a: (TS23, RNA in situ) PMID:21267068
- Serpinb1b: (TS23, RNA in situ) PMID:21267068
- Serpinb6a: (TS23, RNA in situ) PMID:21267068
- Serpinb6b: (TS23, RNA in situ) PMID:21267068
- Sez6l2: (TS23, RNA in situ) PMID:21267068
- Sfrp1: (TS21, RNA in situ) PMID:9739103
- Sh3d19: (TS23, RNA in situ) PMID:21267068
- Shh (sonic hedgehog signaling molecule): (TS19, RNA in situ) PMID:7589793; (TS23, RNA in situ) PMID:21267068
- Shisa3: (TS23, RNA in situ) PMID:21267068
- Shmt1: (TS23, RNA in situ) PMID:21267068
- Shroom3: (TS17, knock-in reporter) PMID:10589677; (TS23, RNA in situ) PMID:21267068
- Shtn1: (TS23, RNA in situ) PMID:21267068
- Slc12a2: (TS23, RNA in situ) PMID:21267068
- Slc16a1: (TS23, RNA in situ) PMID:21267068
- Slc17a4: (TS23, RNA in situ) PMID:21267068
- Slc17a5: (TS21, immunohistochemistry) PMID:16023578; (TS23, immunohistochemistry) PMID:16023578
- Slc1a5: (TS23, RNA in situ) PMID:21267068
- Slc20a1: (TS23, RNA in situ) PMID:21267068
- Slc24a3: (TS23, RNA in situ) PMID:21267068
- Slc25a13: (TS23, RNA in situ) PMID:21267068
- Slc25a15: (TS23, RNA in situ) PMID:21267068
- Slc25a39: (TS23, RNA in situ) PMID:21267068
- Slc28a2: (TS23, RNA in situ) PMID:21267068
- Slc35f2: (TS23, RNA in situ) PMID:21267068
- Slc38a1 (solute carrier family 38, member 1): (TS23, RNA in situ) PMID:21267068
- Slc39a8: (TS23, RNA in situ) PMID:21267068
- Slc3a2: (TS23, RNA in situ) PMID:21267068
- Slc40a1: (TS23, RNA in situ) PMID:21267068
- Slc44a1: (TS23, RNA in situ) PMID:21267068
- Slc44a3: (TS23, RNA in situ) PMID:21267068
- Slc51a: (TS23, RNA in situ) PMID:21267068
- Slc5a1: (TS23, RNA in situ) PMID:21267068
- Slc6a15: (TS23, RNA in situ) PMID:21267068
- Slc7a9: (TS23, RNA in situ) PMID:21267068
- Slc9a1: (TS23, RNA in situ) PMID:21267068
- Slitrk6: (TS19, RNA in situ) PMID:14643680; (TS23, RNA in situ) PMID:21267068; 1 more
- Slk: (TS23, RNA in situ) PMID:21267068
- Smad2 (SMAD family member 2): (TS20, immunohistochemistry) PMID:12799085; (TS13, immunohistochemistry) PMID:12799085; 1 more
- Smad3: (TS23, RNA in situ) PMID:11231077; (TS14, RNA in situ) PMID:10862745
- Smarca1 (SNF2 related chromatin remodeling ATPase 1): (TS23, RNA in situ) PMID:21267068
- Smarca4: (TS23, RNA in situ) PMID:21267068
- Smpd3: (TS23, RNA in situ) PMID:21267068
- Smtn: (TS23, RNA in situ) PMID:21267068
- Snai2: (TS23, RNA in situ) PMID:21267068
- Snap91: (TS23, RNA in situ) PMID:21267068
- Snhg11: (TS23, RNA in situ) PMID:21267068
- Snrpn: (TS23, RNA in situ) PMID:21267068
- Sntg2: (TS23, RNA in situ) PMID:21267068
- Snurf (SNRPN upstream reading frame): (TS23, RNA in situ) PMID:21267068
- Snw1: (TS23, RNA in situ) PMID:21267068
- Snx5: (TS23, RNA in situ) PMID:21267068
- Soat1: (TS23, RNA in situ) PMID:21267068
- Sod1: (TS22, RNA in situ) PMID:12466854
- Sorbs1: (TS23, RNA in situ) PMID:21267068
- Sorl1: (TS23, RNA in situ) PMID:21267068
- Sox10: (TS21, knock-in reporter) PMID:12417529; (TS23, RNA in situ) PMID:21267068; 5 more
- Sox17: (TS13, RNA in situ) PMID:19896480; (TS13, immunohistochemistry) PMID:39726108
- Sox2: (TS15, knock-in reporter) PMID:16306355; (TS23, RNA in situ) PMID:21267068
- Sox21: (TS21, RT-PCR) PMID:30984807
- Sox8: (TS23, RNA in situ) PMID:21267068
- Spink1: (TS23, RNA in situ) PMID:21267068; (TS15, knock-in reporter) PMID:18386042
- Spint2: (TS23, RNA in situ) PMID:21267068
- Spred2: (TS19, knock-in reporter) PMID:20882678; (TS20, knock-in reporter) PMID:20882678
- Sprr2b: (TS23, RNA in situ) PMID:21267068
- Spry2: (TS22, RNA in situ) PMID:14697353
- Spry4: (TS23, RNA in situ) PMID:21267068
- Sptan1: (TS23, RNA in situ) PMID:21267068
- Srpx2: (TS23, RNA in situ) PMID:21267068
- St14: (TS23, RNA in situ) PMID:21267068
- Stambpl1: (TS23, RNA in situ) PMID:21267068
- Stard4: (TS23, RNA in situ) PMID:21267068
- Stmn2 (stathmin-like 2): (TS23, RNA in situ) PMID:21267068
- Stom: (TS23, RNA in situ) PMID:21267068
- Stxbp2: (TS23, RNA in situ) PMID:21267068
- Suclg2: (TS23, RNA in situ) PMID:21267068
- Sult1d1: (TS23, RNA in situ) PMID:21267068
- Supt16: (TS23, RNA in situ) PMID:21267068
- Supt20: (TS23, RNA in situ) PMID:21267068
- Sv2b: (TS23, RNA in situ) PMID:21267068
- Svep1: (TS23, RNA in situ) PMID:21267068
- Svil (supervillin): (TS23, RNA in situ) PMID:21267068
- Syt1: (TS23, RNA in situ) PMID:21267068
- Taco1: (TS23, RNA in situ) PMID:21267068
- Tagln (transgelin): (TS23, RNA in situ) PMID:21267068
- Tbx3: (TS23, RNA in situ) PMID:21267068
- Tcaf2: (TS23, RNA in situ) PMID:21267068
- Tcf21: (TS23, RNA in situ) PMID:21267068; (TS21, RNA in situ) PMID:9545521; 2 more
- Tcf7: (TS19, RT-PCR) PMID:19100728
- Tcf7l2 (transcription factor 7 like 2, T cell specific, HMG box): (TS23, RNA in situ) PMID:21267068
- Tdh (L-threonine dehydrogenase): (TS23, RNA in situ) PMID:21267068
- Tes: (TS15, knock-in reporter) PMID:17937400; (TS23, RNA in situ) PMID:21267068
- Tfrc: (TS23, RNA in situ) PMID:21267068
- Tgfbi: (TS23, RNA in situ) PMID:21267068
- Tgif1: (TS23, RNA in situ) PMID:21267068
- Tgm2: (TS23, RNA in situ) PMID:21267068
- Thbd: (TS23, RNA in situ) PMID:21267068
- Thbs4: (TS23, RNA in situ) PMID:21267068
- Thsd7a: (TS23, RNA in situ) PMID:21267068
- Tifa: (TS23, RNA in situ) PMID:21267068
- Timcc: (TS23, RNA in situ) PMID:21267068
- Tle1: (TS12, RT-PCR) PMID:20108349
- Tle3: (TS13, RT-PCR) PMID:20108349; (TS14, RT-PCR) PMID:20108349; 1 more
- Tlx2: (TS23, RNA in situ) PMID:21267068
- Tm4sf20: (TS23, RNA in situ) PMID:21267068
- Tm4sf5: (TS23, RNA in situ) PMID:21267068
- Tm9sf2: (TS23, RNA in situ) PMID:21267068
- Tmem254 (transmembrane protein 254): (TS23, RNA in situ) PMID:21267068
- Tmem45b: (TS23, RNA in situ) PMID:21267068
- Tmem70: (TS23, RNA in situ) PMID:21267068
- Tmem86a: (TS23, RNA in situ) PMID:21267068
- Tmprss2: (TS17, RNA in situ) PMID:17576135; (TS15, RNA in situ) PMID:17576135; 1 more
- Tmprss4: (TS23, RNA in situ) PMID:21267068
- Tmtc2: (TS23, RNA in situ) PMID:21267068
- Tns1: (TS16, RNA in situ) PMID:9087448
- Tox3: (TS23, RNA in situ) PMID:21267068
- Tpd52: (TS23, RNA in situ) PMID:21267068
- Tpm1: (TS23, RNA in situ) PMID:21267068
- Trim2: (TS23, RNA in situ) PMID:21267068
- Trim25: (TS23, RNA in situ) PMID:21267068
- Trim31: (TS23, RNA in situ) PMID:21267068
- Trip13: (TS23, RNA in situ) PMID:21267068
- Trmt2a: (TS23, RNA in situ) PMID:21267068
- Trps1: (TS23, RNA in situ) PMID:21267068
- Tshz1: (TS23, RNA in situ) PMID:21267068
- Tspan4: (TS23, RNA in situ) PMID:21267068
- Tspan7: (TS23, RNA in situ) PMID:21267068
- Tspan9: (TS23, RNA in situ) PMID:21267068
- Ttr: (TS23, RNA in situ) PMID:21267068
- Tubb3: (TS22, immunohistochemistry) PMID:39375515; (TS22, immunohistochemistry) PMID:16952347; 7 more
- U2af2: (TS23, RNA in situ) PMID:21267068
- Uchl1: (TS23, RNA in situ) PMID:21267068; (TS20, immunohistochemistry) PMID:14643680; 3 more
- Uchl5: (TS23, RNA in situ) PMID:21267068
- Ugt1a6b: (TS23, RNA in situ) PMID:21267068
- Ugt2b34: (TS23, RNA in situ) PMID:21267068
- Uhrf1: (TS23, RNA in situ) PMID:21267068
- Ung: (TS23, RNA in situ) PMID:21267068
- Uqcr10: (TS23, RNA in situ) PMID:21267068
- Uqcrh: (TS23, RNA in situ) PMID:21267068
- Utrn (utrophin): (TS23, RNA in situ) PMID:21267068
- Uvrag: (TS23, RNA in situ) PMID:21267068
- Vav3: (TS23, RNA in situ) PMID:21267068
- Vil1: (TS23, RNA in situ) PMID:21267068
- Vill: (TS23, RNA in situ) PMID:21267068
- Vtn: (TS17, RNA in situ) PMID:7544171
- Wdr31: (TS23, RNA in situ) PMID:21267068
- Wdr36: (TS23, RNA in situ) PMID:21267068
- Wdr43: (TS23, RNA in situ) PMID:21267068
- Wee1: (TS23, RNA in situ) PMID:21267068
- Wls: (TS22, RNA in situ) PMID:20549736
- Wnt4 (WNT family member 4): (TS19, RNA in situ) PMID:18364260
- Wnt5a: (TS16, RNA in situ) PMID:19100728
- Wnt5b (WNT family member 5B): (TS23, RNA in situ) PMID:21267068
- Wnt7a: (TS19, RNA in situ) PMID:18364260
- Wt1: (TS23, RNA in situ) PMID:8382938
- Xkr9: (TS23, RNA in situ) PMID:21267068
- Yars2: (TS23, RNA in situ) PMID:21267068
- Zbtb7b: (TS23, RNA in situ) PMID:21267068
- Zcchc12 (zinc finger, CCHC domain containing 12): (TS23, RNA in situ) PMID:21267068
- Zcchc18: (TS23, RNA in situ) PMID:21267068
- Zeb2: (TS23, RNA in situ) PMID:21267068; (TS21, RNA in situ) PMID:15006694
- Zfp219: (TS23, RNA in situ) PMID:21267068
- Zfp24: (TS17, RNA in situ) PMID:18096443
- Zfp536: (TS23, RNA in situ) PMID:21267068
- Zfp599: (TS23, RNA in situ) PMID:21267068
- Zfp647: (TS23, RNA in situ) PMID:21267068
- Zfp7: (TS23, RNA in situ) PMID:21267068
- Zfp811: (TS23, RNA in situ) PMID:21267068
- Zhx3: (TS23, RNA in situ) PMID:21267068
- Zscan26: (TS23, RNA in situ) PMID:21267068

Structure: midgut
Identifier: EMAPA:16255
Parent terms: part of gut
Child terms with annotated genes: midgut mesenchyme (41); midgut endoderm (13); midgut epithelium (81); midgut vascular element (7); midgut mesentery (15); midgut loop (95); midgut derived duodenum (27); jejunum (772); midgut mucosa (81); midgut muscularis (1); ileum (1173); cecum (859)
